# positive regulation of DNA endoreduplication

Organism: Sus scrofa
Source: Gene Ontology annotations
Aspect: biological process
Evidence codes: IEA electronic annotation

Any process that activates or increases the frequency, rate or extent of DNA endoreduplication.

Genes annotated directly (2):
- E2F7 (E2F transcription factor 7): involved in, IEA
- E2F8 (E2F transcription factor 8): involved in, IEA

Identifier: GO:0032877
Synonyms: positive regulation of DNA endoreplication; positive regulation of DNA re-duplication; up regulation of DNA endoreduplication; up-regulation of DNA endoreduplication; upregulation of DNA endoreduplication
Parent terms: is a regulation of DNA endoreduplication; is a positive regulation of cell cycle process; is a positive regulation of DNA-templated DNA replication
Regulates: positively regulates DNA endoreduplication
